Organism: Xenopus tropicalis
Source: Gene Ontology annotations
Aspect: molecular function
Evidence codes: IBA biological aspect of ancestor; IEA electronic annotation

Genes annotated directly (3):
- ftcd (formimidoyltransferase cyclodeaminase): enables, IEA
- ftcdnl1 (uncharacterized XB5818974): enables, IEA
- slc19a1 (solute carrier family 19 (folate transporter), member 1): enables, IBA

GO term: folic acid binding
Binding to folic acid, pteroylglutamic acid. Folic acid is widely distributed as a member of the vitamin B complex and is essential for the synthesis of purine and pyrimidines.
Identifier: GO:0005542
Synonyms: folate binding; vitamin B9 binding; vitamin M binding
Parent terms: is a vitamin binding; is a carboxylic acid binding; is a modified amino acid binding; is a heterocyclic compound binding
